Organism: Homo sapiens
Source: Harmonizome dataset Rummagene Transcription Factor Associations 2026
Set type: transcription factor
Association: gene-transcription factor associations from automated text-mining of biomedical literature
Measurement: association by text-mining

Genes (58):
FAAH, SLC45A3, DNAJB4, CACNG4, PFKM, CCDC71, PLXND1, FECH, ERP29, TMEM164, PRKCE, TMF1, SASH1, ABT1, OSTF1, ARHGEF3, ACOX3, BLOC1S2, SNCG, FA2H, KIRREL1, NCKIPSD, RTRAF, MPV17, NES,
EIF4EBP3, NUDT6, CAMTA2, KRABD3, IFIT1, INPP1, MMAA, MYO1B, CEBPA, RABEPK, EGFL8, SSU72, NBEA, DGKQ, OVCH1, MCC, ILK, FILIP1, HYI, CEBPZOS, RIOK2, APOBR, SCNN1G, ATE1, HBA2,
ZDHHC5, MEA1, EEF1D, DHFR2, MAP3K4, NTAN1, KLHDC8B, CRB3

Set: PMC12486367-Supplementary_Data2.pdf-426-FOXL1_FOXL1
Study: PMC12486367
